Gene list: Emphysema
Species: Homo sapiens
Database: Harmonizome dataset CTD Gene-Disease Associations
Description: A subcategory of chronic obstructive pulmonary disease (COPD). It occurs in people who smoke and suffer from chronic bronchitis. It is characterized by inflation of the alveoli, alveolar wall damage, and reduction in the number of alveoli, resulting in difficulty breathing. (Experimental Factor Ontology, EFO_0000464)
Link: http://ctdbase.org/detail.go?type=disease&acc=MESH:D004646
Set type: disease
Association: gene-disease associations by manual literature curation
Measurement: association by literature curation

Genes (378):
PPP2R2A, NOS2, APOE, PPP2R2C, NFE2L2, TP53, PPP2R5A, FBLN5, KL, CLU, GSR, SERPINE1, CCL2, GPX1, VEGFA, COL1A1, SOD1, IGF1, CASP3, NFKBIA, NR4A1, IL1B, SPP1, TIMP1, PDIA3,
TNF, ELN, CCN2, LOX, CAT, PLAT, HSPA5, IL6, VCAM1, TFRC, IFNG, ICAM1, PTK2, GSTM1, AKT1, CYBB, CYP1A1, SCD, HIF1A, HSPA1A, HSPB1, FOS, COL3A1, GPX3, EDN1,
HSP90B1, CASP8, BCL2, NQO1, MMP13, CXCR4, DDIT3, TPM3, PTGS2, EP300, LCN2, RELA, ATF3, SP1, NOS3, EGFR, CREB1, JAK1, ACO2, ALDH2, CP, JUN, CCND1, STEAP4, NOS1,
SOD2, CXCL2, KLF4, COX5B, PRKCA, ACADM, CCL11, MYC, COX5A, CDH13, CDKN1C, MAP2K1, NGF, CD36, CASP9, CDKN1A, APP, GNAI2, ARG1, BNIP3, SFTPB, DUSP1, EGR1, CXCL8, STAT3,
MMP9, LPL, ACTA2, MPO, TGFB1, ANGPTL4, TMC5, PPP1R15A, CKM, AGT, IL1RN, TGFB2, ATP5F1A, IL12B, FN1, NCF1, IL4, CRYAB, MMP2, MAPK3, RGS4, CTSB, MAPK1, HMOX1, ATF4,
PECAM1, CAV1, TF, POMC, CD44, IGF1R, UCP2, BAX, GPNMB, CTSD, IL33R, LDHB, IRS2, IL1R2, GALK1, GSK3B, CTNNB1, CXCL12, CXCL1, NCF2, CX3CL1, LTF, HSPA4, FABP3, CXCL9,
FST, BCL2L1, MYH7, FABP5, ADRB2, IGFBP3, MT2A, SERPINA1, SIRT1, IL10, GSTP1, CDKN1B, TGFB3, IGFBP2, CX3CR1, DMAC2L, SRC, CSF2RB, GSTT1, GSN, ABCB1, IL2RA, FOXO1, ALDOA, CYP2E1,
ARG2, HSPA8, MMP1, PRDX6, FSCN1, EIF2AK3, IL18, ZFP36, G6PD, CYCS, ABCC3, TLR4, GJA1, STAT1, MMP14, MT-CO2, VIM, CASP4, FGF2, ALB, CTH, CEBPB, SREBF1, ILK, ENDOG,
IL1A, PDK4, PPARG, PPARGC1A, ADIPOQ, EDNRA, MB, AR, ABCG2, HBEGF, MTF1, TH, CDH1, TGFBR2, ANKRD1, CCL17, RGS2, ACKR3, LHB, TIMP3, PPARA, HSD11B2, GPX2, THBS1, AHR,
ACTG2, ARNT, ADM, EGF, CCL3, FABP1, NPPB, GADD45B, NR1I3, BCL2L11, MAP2K2, GEM, OGDH, ACSL1, TXN, IER3, ACHE, KRT8, IGF2, ANXA1, CCND3, CSF2, TNNI3, MGST1, MAPK14,
CCL26, SLPI, EDNRB, HSPA1B, MAOA, NDRG1, DGAT1, GPD1, DBP, SGK1, PCK1, IKBKB, XBP1, ENO1, NDRG2, HGF, RND3, MGST3, GSTM3, ID2, KLF2, CD14, SCARB1, NEFM, TCF4,
LITAF, CXCL3, SQSTM1, FOSL1, RELB, FBXO32, CASP7, HSP90AA1, TACR1, PLCB1, CASP1, SEMA4D, SPHK1, KLF5, GADD45A, PLAU, IL13, HAMP, ACAA2, PLCG1, GSTM5, NR3C1, PLG, IL11, GDNF,
RAF1, HSPD1, CCNB1, ABHD1, HADH, AGTR1, IL6ST, IDH1, MTOR, CSF1, MT3, RB1, TNFRSF1A, GAP43, MCM5, ATP5F1B, KCNK2, CRP, MGLL, COX7A1, AIFM2, VLDLR, SERPINB2, CXCL5, CDKN2A,
PCNA, JAG2, GCK, NRN1, GAPDH, APOA1, GDF15, SMAD2, BAD, RPL32, FAS, CREM, BHLHE40, LIF, G0S2, IL2, OCLN, NOX4, KITLG, HPGD, MYL2, SLC22A1, MBD1, DNAJA4, SLC40A1,
NOTCH1, A2M, GPX4, MAP1LC3B, EMB, CBR1, ALDH1A1, FMO1, MBP, INHBA, DNAJB1, STAR, RRAS, EEF1A2, MDM2, AQP1, TK1, TAGLN, HMGCS2, FKBP5, AQP3, FASN, PFN2, TAC1, TNFSF10,
FBXO30, GSTA1, FOXO3
